Organism: Rattus norvegicus
Source: Rat Genome Database, Mammalian Phenotype annotations

Genes whose perturbation gives this phenotype (1):
- Rag1 (recombination activating 1): PMID:23364523

Phenotype: decreased splenocyte number
reduction in the expected number of cells of the spleen
Identifier: MP:0009339
Synonyms: decreased spleen cell number; reduced spleen cell number; reduced splenocyte number
Parent terms: is a abnormal splenocyte number
